GO term: heat shock protein binding
Species: Escherichia coli K-12
Database: Gene Ontology annotations
Description: Binding to a heat shock protein, a protein synthesized or activated in response to heat shock.
Identifier: GO:0031072
Parent terms: is a protein binding
Aspect: molecular function
Evidence codes: IBA biological aspect of ancestor; IEA electronic annotation

Genes annotated directly (1):
- dnaJ (chaperone protein DnaJ): enables, IEA

Genes annotated directly: enables, IBA (4):
- yegD (HSP70 family protein YegD)
- dnaK (chaperone protein DnaK)
- hscC (chaperone protein HscC)
- hscA
